Organism: Homo sapiens
Source: Harmonizome dataset Pathway Commons Protein-Protein Interactions
Set type: interacting protein
Association: protein-protein associations from low-throughput or high-throughput protein-protein interaction data
Measurement: association by data aggregation

Genes (158):
JCAD, BAIAP2, KLC1, MARK3, DYRK1B, PPP1R12A, RGS7, MYC, ZNF185, THRAP3, BCAR1, IQSEC1, BRAF, DDX51, C1QBP, RAB11FIP1, RARG, MCM6, WDR43, MCM7, ARAF, MCM2, YWHAE, KIF23, PPAN,
SDAD1, DKC1, TTC7A, GFPT1, CTTN, KLC2, NOP2, STT3B, LMNB2, USP8, FIP1L1, RAF1, MAST2, PLEC, SIPA1L1, UTP18, YWHAH, MAP3K2, FAM53C, PAK4, CLASP2, CLASP1, ABLIM1, SRGAP2, SLC25A6,
RAB11FIP2, CRTC1, RBM14, CDK18, SNTB2, LZTS2, DDX3X, ILF3, CTNND1, CGN, KIF1B, YWHAZ, PTPN14, LMO7, TSC2, NOP56, LARP1, DENND4A, ZC3H18, AHNAK, MIOS, RSRC2, MARK2, PFKFB2, NADK,
CSNK1A1, LMNB1, UBC, HDAC4, PKP3, SNW1, LAD1, KSR1, USP39, KLC3, RABEP1, PARD3, MARVELD2, LYN, MCM4, PRKCD, ALG3, EXOSC9, NUP88, LIMA1, HSP90AB1, KIF5B, TIAM1, PRPF3, HSP90AA1,
HSPA8, TBC1D4, HNF4A, GTF3C2, DTX3L, ARHGEF7, FOXO3, KIF1C, SFN, REEP1, MATR3, MAST3, CTNNB1, JUP, YWHAB, AFDN, LARP7, DCAF7, PRKCI, XRN2, ST6GAL2, PKP2, MAX, TP53BP2, RASSF8,
ZFP36L2, VAMP8, BAD, RBM39, TRIP11, ADD3, PDZD11, LMNA, OSBPL3, TBC1D1, KLC4, DDX21, MAPKAPK5, YWHAQ, EIF4E2, HACD3, CAMK2G, NRF1, ARHGEF6, YWHAG, AKT1S1, ABLIM3, TSC1, HDAC7, CTNNA1,
CEP250, BUD13, IRS2, CILK1, SHROOM2, BCLAF1, TAF1, MYO1C

Gene set: LSR
lipolysis stimulated lipoprotein receptor.  (NCBI Entrez Gene Database, 51599)
Link: http://www.ncbi.nlm.nih.gov/gene/51599
